heat shock protein binding
Xenopus laevis, Gene Ontology annotations

Binding to a heat shock protein, a protein synthesized or activated in response to heat shock.

Identifier: GO:0031072
Parent terms: is a protein binding
Child terms with annotated genes: Hsp70 protein binding (15); Hsp90 protein binding (6)
Aspect: molecular function
Evidence codes: IEA electronic annotation; ISS sequence or structural similarity

Genes annotated directly (1):
- tpr.S (translocated promoter region, nuclear basket protein S homeolog): enables, ISS

Genes annotated directly: enables, IEA (9):
- cdc37.S (cell division cycle 37 S homeolog)
- dnaja1.L (DnaJ heat shock protein family (Hsp40) member A1 L homeolog)
- dnaja1.S (DnaJ heat shock protein family (Hsp40) member A1 S homeolog)
- dnaja2.L (DnaJ heat shock protein family (Hsp40) member A2 L homeolog)
- dnaja2.S (DnaJ heat shock protein family (Hsp40) member A2 S homeolog)
- dnaja3.L (DnaJ heat shock protein family (Hsp40) member A3 L homeolog)
- dnaja3.S (DnaJ heat shock protein family (Hsp40) member A3 S homeolog)
- dnaja4.2.S (DnaJ (Hsp40) homolog, subfamily A, member 4, gene 2 S homeolog)
- dnaja4.L (DnaJ heat shock protein family (Hsp40) member A4 gene 1 L homeolog)

Further genes annotated to more specific terms (15):
ahsa1.L, ahsa1.S, dnajb2.L, dnajb6.L, dnajb6.S, dnajc2.L, dnajc2.S, ficd.L, ficd.S, hikeshi.L, ptges3.L, ptges3.S, ptges3l.L, rnf207.S, ttc4.L
